# brahma complex

Organism: Xenopus laevis
Source: Gene Ontology annotations
Aspect: cellular component
Evidence codes: IEA electronic annotation

A SWI/SNF-type complex that contains 8 to 14 proteins, including both conserved (core) and nonconserved components; contains the ATPase product of the Drosophila brm (brahma) or mammalian SMARCA2/BAF190B/BRM gene, or an ortholog thereof.

Genes annotated directly (2):
- arid1b.L (AT-rich interaction domain 1B L homeolog): part of, IEA
- arid1b.S (AT-rich interaction domain 1B S homeolog): part of, IEA

Identifier: GO:0035060
Synonyms: BRM complex
Parent terms: is a SWI/SNF superfamily-type complex
